Organism: Macaca mulatta
Source: Gene Ontology annotations
Aspect: cellular component
Evidence codes: IEA electronic annotation

Genes annotated directly (1):
- MAPK8IP1 (mitogen-activated protein kinase 8 interacting protein 1): located in, IEA

GO term: dentate gyrus mossy fiber
Hippocampal mossy fiber produced by dentate gyrus granule cells.
Identifier: GO:0044302
Synonyms: dentate gyrus mossy fibre
Parent terms: is a hippocampal mossy fiber
